Compound: TRICLOFOS SODIUM
Species: Homo sapiens
Database: DGIdb

Targets (16):
- GABRA1 (gamma-aminobutyric acid type A receptor subunit alpha1): positive modulator; ChEMBL
- GABRA2 (gamma-aminobutyric acid type A receptor subunit alpha2): positive modulator; ChEMBL
- GABRA3 (gamma-aminobutyric acid type A receptor subunit alpha3): positive modulator; ChEMBL
- GABRA4 (gamma-aminobutyric acid type A receptor subunit alpha4): positive modulator; ChEMBL
- GABRA5 (gamma-aminobutyric acid type A receptor subunit alpha5): positive modulator; ChEMBL
- GABRA6 (gamma-aminobutyric acid type A receptor subunit alpha6): positive modulator; ChEMBL
- GABRB1 (gamma-aminobutyric acid type A receptor subunit beta1): positive modulator; ChEMBL
- GABRB2 (gamma-aminobutyric acid type A receptor subunit beta2): positive modulator; ChEMBL
- GABRB3 (gamma-aminobutyric acid type A receptor subunit beta3): positive modulator; ChEMBL
- GABRD (gamma-aminobutyric acid type A receptor subunit delta): positive modulator; ChEMBL
- GABRE (gamma-aminobutyric acid type A receptor subunit epsilon): positive modulator; ChEMBL
- GABRG1 (gamma-aminobutyric acid type A receptor subunit gamma1): positive modulator; ChEMBL
- GABRG2 (gamma-aminobutyric acid type A receptor subunit gamma2): positive modulator; ChEMBL
- GABRG3 (gamma-aminobutyric acid type A receptor subunit gamma3): positive modulator; ChEMBL
- GABRP (gamma-aminobutyric acid type A receptor subunit pi): positive modulator; ChEMBL
- GABRQ (gamma-aminobutyric acid type A receptor subunit theta): positive modulator; ChEMBL
